Disease: leptospirosis
Species: Xenopus tropicalis
Database: Alliance of Genome Resources disease annotations
Description: A primary bacterial infectious disease that involves systemic infection, has material basis in Leptospira, which is transmitted by contact with water, food, or soil containing urine from the infected animals. The infection has symptom jaundice, has symptom chills, has symptom fever, has symptom muscle pain, and has symptom hepatomegaly.
Identifier: DOID:2297
Synonyms: cane cutter fever; Fort Bragg fever; leptospira canicola infection; leptospira canicola infections; leptospiroses; leptospirosis canicola
Parent terms: is a primary bacterial infectious disease; is a Spirochaetales Infections; is a Gram-Negative Bacterial Infections
Evidence codes: IEA electronic annotation

Associated genes (7):
- mbl2 (mannose binding lectin 2): marker via orthology, IEA based on MBL2 (Hsa)
- ada (adenosine deaminase): marker via orthology, IEA based on Ada (Rno)
- ache (acetylcholinesterase (Cartwright blood group)): marker via orthology, IEA based on Ache (Rno)
- f2 (coagulation factor II, thrombin): marker via orthology, IEA based on F2 (Hsa)
- LOC100494295 (cholinesterase): marker via orthology, IEA based on Bche (Rno)
- bche (butyrylcholinesterase): marker via orthology, IEA based on Bche (Rno)
- ada.2 (adenosine deaminase, gene 2): marker via orthology, IEA based on Ada (Rno)
